Organism: Homo sapiens
Source: Harmonizome dataset HPO Gene-Disease Associations
Set type: phenotype
Association: gene-phenotype associations by mapping disease genes to disease phenotypes
Measurement: association by data aggregation

Genes (627):
A2ML1, AAAS, AAGAB, ABCA1, ABCA12, ABCA4, ABCB6, ABCC6, ABCC9, ABCD1, ABHD5, ACP5, ACTC1, ACTN2, ADA, ADAMTS10, ADAMTS2, ADAMTSL2, ADAR, AGPAT2, AIP, AIRE, AKT1, AKT2, AKT3,
ALAD, ALAS2, ALDH18A1, ALDH3A2, ALMS1, ALOX12B, ALOXE3, ANOS1, ANTXR1, ANTXR2, AP1S1, AP3B1, APC, APCDD1, APOE, AQP5, ARSL, ATL3, ATP2A2, ATP2C1, ATP6V0A2, ATP7A, B3GALT6, B3GAT3, B4GALT7,
BAG3, BANF1, BAZ1B, BCL11A, BLM, BLOC1S3, BLOC1S6, BRAF, BRCA2, BRIP1, BSCL2, BTD, BTK, BUB1, BUB1B, BUB3, C4A, CACNA1F, CARD14, CARD9, CASR, CAV1, CAVIN1, CBS, CCN2,
CCR6, CD96, CDH3, CDIN1, CDK4, CDKL5, CDKN2A, CDKN2B, CDKN2D, CEP57, CERS3, CHD7, CHKB, CHM, CHRNA7, CHST14, CIDEC, CLCN7, CLDN1, CLEC7A, CLIP2, COG6, COL14A1, COL17A1, COL1A1,
COL1A2, COL3A1, COL4A5, COL5A1, COL5A2, COL6A1, COL6A2, COL6A3, COL7A1, COX7B, CPOX, CRX, CRYAB, CSRP3, CSTA, CTC1, CTNS, CTSC, CUL4B, CYBA, CYBB, CYP11A1, CYP11B1, CYP4F22, DCLRE1C,
DDB2, DES, DHFR, DKC1, DMD, DNASE1L3, DOLK, DSC2, DSG1, DSG2, DSG4, DSP, DST, DTNBP1, DUSP6, EBP, ECM1, EDA, EDAR, EDARADD, EDN3, EDNRB, EFEMP2, ELN, ELOVL4,
ENPP1, EPG5, ERCC2, ERCC3, ERCC4, ERCC6, ERCC8, ERF, EXPH5, EXT1, EZH2, FAM111B, FANCA, FANCB, FANCC, FANCD2, FANCE, FANCF, FANCG, FANCI, FANCL, FANCM, FBLN5, FBN1, FERMT1,
FEZF1, FGD1, FGF10, FGF17, FGF20, FGF3, FGF8, FGFR1, FGFR2, FGFR3, FH, FHL2, FIG4, FKBP10, FKBP14, FKTN, FLG, FLNA, FLRT3, FLT4, FOS, FOXC1, FUCA1, GABRD, GATA1,
GATA2, GATAD1, GBA1, GGCX, GJA1, GJB2, GJB3, GJB4, GJB6, GLA, GMPPA, GNA11, GNAQ, GNAS, GNPTAB, GORAB, GPR143, GSN, GTF2H5, GTF2I, GTF2IRD1, HAMP, HBA1, HBA2, HBB,
HBG1, HBG2, HCCS, HDAC6, HDAC8, HESX1, HFE, HGD, HJV, HLA-B, HLA-DQB1, HLA-DRA, HLA-DRB1, HLCS, HMGA2, HPGD, HPS1, HPS4, HPS5, HPS6, HRAS, HS6ST1, HSD11B1, IDUA, IFT43,
IGHV4-34, IKBKG, IL10, IL12RB2, IL17F, IL17RA, IL17RD, IL1RN, IL23R, IL2RG, IL36RN, IL7R, INSR, IRF5, ITGA3, ITGA6, ITGB4, JUP, KANSL1, KAT6B, KCNAB2, KIAA0319L, KIF11, KIF22, KISS1R,
KIT, KITLG, KLF1, KLHL7, KLLN, KRAS, KRT1, KRT10, KRT14, KRT16, KRT17, KRT2, KRT5, KRT6A, KRT6B, KRT6C, KRT81, KRT83, KRT86, KRT9, LAMA3, LAMA4, LAMB3, LAMC2, LAMTOR2,
LBR, LDB3, LEMD3, LIFR, LIG4, LIMK1, LIPA, LIPH, LIPN, LMNA, LORICRIN, LPAR6, LPIN2, LRAT, LTBP2, LTBP4, LYST, MAP2K1, MAP2K2, MBTPS2, MC1R, MC2R, MCOLN1, MECP2, MED12,
MEFV, MEGF8, MEN1, MFRP, MGP, MITF, MLH1, MLPH, MMACHC, MMADHC, MMP1, MMP14, MMP2, MPL, MPST, MRAP, MRPS16, MRPS22, MSH2, MSH6, MT-CO1, MT-CO2, MT-CO3, MT-ND1, MT-ND4,
MT-ND5, MT-ND6, MT-TF, MT-TH, MT-TL1, MT-TQ, MT-TS1, MT-TS2, MT-TW, MTAP, MVK, MYBPC3, MYD88, MYH6, MYH7, MYO5A, MYPN, NAA10, NAGA, NBAS, NBN, NCF1, NCF2, NCF4, NDN,
NECTIN1, NECTIN4, NEU1, NEXN, NF1, NFIX, NHP2, NIPAL4, NLRP1, NLRP3, NOD2, NOP10, NOTCH2, NOTCH3, NPR2, NR0B1, NRAS, NSD1, NSDHL, NSMF, NSUN2, NTRK1, OCA2, OCRL, OFD1,
OSMR, OTX2, PAH, PALB2, PANK2, PAX2, PAX3, PAX6, PAX8, PCNT, PDE11A, PDE4D, PDE8B, PDGFB, PDGFRA, PDGFRB, PEPD, PEX1, PEX10, PEX11B, PEX12, PEX13, PEX14, PEX16, PEX19,
PEX2, PEX26, PEX3, PEX5, PEX6, PEX7, PHGDH, PHYH, PIEZO1, PIGA, PIGL, PIK3CA, PIK3R1, PITX2, PKP1, PLCG2, PLEC, PLIN1, PLN, PLOD1, PMS2, PNPLA1, POLD1, POLH, POMGNT1,
POMP, PORCN, POT1, PPARG, PPOX, PPP1R3A, PRDM16, PRKAR1A, PROC, PROK2, PROKR2, PROS1, PSAT1, PSEN1, PSEN2, PSMB8, PTCH1, PTDSS1, PTEN, PTPN11, PTPN22, PUS1, PYCR1, RAB27A, RAD51C,
RAF1, RAG1, RAG2, RBM20, RBM28, RECQL4, RFC2, RHBDF2, RIN2, RIT1, RMRP, RNF168, RNU4ATAC, RPL11, RPL15, RPL21, RPL26, RPL35A, RPL5, RPS10, RPS17, RPS19, RPS24, RPS26, RPS29,
RPS6KA3, RPS7, RSPO1, RTEL1, SART3, SAT1, SBDS, SCN5A, SDHA, SDHB, SDHC, SDHD, SEC23A, SEMA3A, SEMA4A, SERPINB7, SGCD, SH3BP2, SH3PXD2B, SHOC2, SKI, SLC17A5, SLC26A2, SLC27A4, SLC2A10,
SLC39A13, SLC39A4, SLC40A1, SLC45A2, SLC46A1, SLC5A5, SLC6A19, SLC6A8, SLC7A7, SLCO1B1, SLCO1B3, SLCO2A1, SLURP1, SLX4, SMAD3, SMAD4, SMARCAD1, SMARCAL1, SNAI2, SNAP29, SNRPE, SNRPN, SNX10, SOS1, SOX10,
SOX2, SOX3, SPINK5, SPRED1, SPRY4, SRD5A3, ST14, STAT1, STAT3, STAT4, STIM1, STK11, STS, SUMF1, TACR3, TAFAZZIN, TAT, TBL2, TCAP, TCF4, TCIRG1, TERC, TERT, TFR2, TGFBR1,
TGFBR2, TGM1, TGM5, THRA, TINF2, TLR4, TMC6, TMC8, TMPO, TNFRSF11B, TNFRSF1A, TNFSF11, TNNC1, TNNI3, TNNT2, TNXB, TP63, TPM1, TRAF3IP2, TRAF6, TRH, TRPM1, TRPS1, TRPV3, TSC1,
TSC2, TTN, TUBGCP6, TWIST2, TXNRD2, TYR, TYRP1, UBE2A, UBE3A, UROD, UROS, USB1, UVSSA, VCL, VIPAS39, VPS13A, VPS33B, WDR11, WDR19, WNT10A, WRAP53, WRN, XPA, XPC, ZMPSTE24,
ZNF469, ZNF750

Set: abnormality of skin morphology
Any morphological abnormality of the skin. (Human Phenotype Ontology, HP_0011121)
Link: http://compbio.charite.de/hpoweb/showterm?id=HP:0011121
